Organism: Xenopus laevis
Source: Alliance of Genome Resources disease annotations
Evidence codes: IEA electronic annotation

Associated genes (11):
- rb1.S: implicated via orthology, IEA based on RB1 (Hsa)
- fas.S (Fas cell surface death receptor S homeolog): marker via orthology, IEA based on FAS (Hsa)
- mgmt.S (O-6-methylguanine-DNA methyltransferase S homeolog): implicated via orthology, IEA based on MGMT (Hsa)
- sncg.S (synuclein gamma S homeolog): marker via orthology, IEA based on SNCG (Hsa)
- cadm2.L (cell adhesion molecule 2 L homeolog): marker via orthology, IEA based on CADM2 (Hsa)
- serpinf1.L (serpin peptidase inhibitor, clade F (alpha-2 antiplasmin, pigment epithelium derived factor), member 1 L homeolog): implicated via orthology, IEA based on SERPINF1 (Hsa)
- kdm1b.L (lysine (K)-specific demethylase 1B L homeolog): marker via orthology, IEA based on KDM1B (Hsa)
- cadm2.S (cell adhesion molecule 2 S homeolog): marker via orthology, IEA based on CADM2 (Hsa)
- sncg.L (synuclein gamma L homeolog): marker via orthology, IEA based on SNCG (Hsa)
- mtr.L (5-methyltetrahydrofolate-homocysteine methyltransferase L homeolog): implicated via orthology, IEA based on MTR (Hsa)
- mgmt.L (O-6-methylguanine-DNA methyltransferase L homeolog): implicated via orthology, IEA based on MGMT (Hsa)

Disease: retinoblastoma
A retinal cell cancer and malignant neoplasm of retina and neuroblastoma and neuroendocrine tumors that derives from the tissues of the retina.
Identifier: DOID:768
Synonyms: eye cancer, retinoblastoma; neuroblastoma of retina; RB; RB1; RB - retinoblastoma; Retinal Glioblastoma
Parent terms: is a astroblastoma; is a retinal cell cancer
Child terms with annotated genes: familial retinoblastoma (1)
